# small adenohypophysis

Organism: Mus musculus (genes given as human orthologs)
Source: Harmonizome dataset MPO Gene-Phenotype Associations
Set type: phenotype
Association: gene-phenotype associations from phenotyping studies of knockout mice
Measurement: association by various assays depending on phenotype

reduced size of the anterior part of the pituitary that secretes a variety of hormones (Mammalian Phenotype Ontology, MP_0008321)

Genes (19):
- B4GALT1 (beta-1,4-galactosyltransferase 1)
- CDK4 (cyclin dependent kinase 4)
- CSHL1 (chorionic somatomammotropin hormone like 1)
- EGR1 (early growth response 1)
- GSX1 (GS homeobox 1)
- HESX1 (HESX homeobox 1)
- HMX2 (H6 family homeobox 2)
- HMX3 (H6 family homeobox 3)
- LHX3 (LIM homeobox 3)
- LHX4 (LIM homeobox 4)
- NPC1 (NPC intracellular cholesterol transporter 1)
- PITX2 (paired like homeodomain 2)
- POU1F1 (POU class 1 homeobox 1)
- PROP1 (PROP paired-like homeobox 1)
- SCG5 (secretogranin V)
- SERP1 (stress associated endoplasmic reticulum protein 1)
- SIX1 (SIX homeobox 1)
- SLC6A3 (solute carrier family 6 member 3)
- SOX2 (SRY-box transcription factor 2)

Link: http://www.informatics.jax.org/searches/Phat.cgi?id=MP:0008321
